microRNA set: ADRBK2
Species: Homo sapiens
Database: miEAA, NPInter mature

microRNAs (2):
- hsa-miR-339-5p
- hsa-miR-615-3p
